Set: negative regulation of cGMP metabolic process (GO:0030824)
Species: Caenorhabditis elegans
Database: WormEnrichr library GO Biological Process AutoRIF Predicted zscore
Set type: genes predicted for the term from their co-expression with genes already linked to it

Genes (200):
acr-2, AH9.6, apt-9, arrd-15, arrd-6, B0361.4, B0563.6, C01G5.25, C08G9.1, C09G5.13, C17H12.10, C34B4.3, C44H4.6, C46C11.3, cah-2, cal-4, capa-1, casy-1, cdkl-1, ceh-57, cka-2, cmk-1, cpx-1, D2007.2, D2023.3,
degt-1, DH11.5, dop-3, E02A10.3, egl-47, exp-2, F02A9.1, F08G5.3, F09G8.5, F13D12.8, F15A8.4, F18A11.5, F19C7.8, F29B9.12, F32B4.5, F34H10.2, F43C9.2, F44G4.7, F46C5.4, F54F12.2, F58B4.6, F59B8.1, flp-15, flp-2, flp-22,
flp-27, flp-34, flp-5, flp-9, frpr-3, gar-2, gbb-2, glb-18, glb-19, glb-23, glb-3, glb-32, glb-7, glb-9, glr-1, glr-5, gopc-1, gpa-14, gpr-158, H01G02.3, H10D18.5, hot-2, hot-3, inpp-1, ins-17,
ins-18, irk-1, irld-42, jnk-1, K01A12.2, K02F2.5, K03A1.4, K03H6.4, K06A4.2, K10C9.1, kcnl-1, kcnl-2, kcnl-4, kvs-1, kvs-2, lgc-38, lgc-4, lgc-41, lgc-57, lgc-58, lite-1, lurp-4, M03E7.1, madd-4, mec-17,
mec-2, mec-3, mps-1, nhr-216, nlp-10, nlp-11, nlp-15, nlp-21, nlp-43, nlp-5, nlp-50, nlp-58, nlp-7, nlp-82, npr-18, npr-2, npr-25, npr-29, nrx-1, nssp-23, nssp-24, nssp-30, nssp-33, nssp-52, nssp-53,
nssp-56, nssp-58, nssp-80, odr-2, osm-10, pdf-1, R04E5.7, R05G6.1, R10H10.4, R13H4.5, R13H7.2, rab-37, rbf-1, rgs-3, rom-2, seb-2, semi-1, ser-2, ser-7, shk-1, shw-1, sipa-1, snn-1, snt-3, snt-4,
sol-1, sphr-1, srb-17, sre-23, sro-1, sru-39, srw-17, srx-45, ssr-2, stg-1, sto-2, sto-5, sto-6, sue-1, T10E9.5, T10G3.8, T14B4.8, T25B6.4, T27A10.2, tag-180, tmem-132, tpan-1, tsp-7, twk-17, twk-23,
twk-43, tyra-3, unc-25, unc-4, unc-46, unc-47, unc-58, W02C12.2, W05E10.2, W05E10.5, wdr-54, xbx-9, Y106G6G.2, Y57A10C.9, Y6B3B.7, Y72A10A.1, ZC132.11, ZC132.3, ZC449.4, ZK470.1, ZK54.3, ZK856.14, ZK867.2, ZK994.6, znf-474
